Organism: Danio rerio
Source: Alliance of Genome Resources disease annotations
Evidence codes: IEA electronic annotation

Associated genes (1):
- npr2 (natriuretic peptide receptor 2): implicated via orthology, IEA based on NPR2 (Hsa), Npr2 (Mmu)

Disease: acromesomelic dysplasia, Maroteaux type
An acromesomelic dysplasia that has material basis in homozygous or compound heterozygous mutation in the NPR2 gene, which encodes natriuretic peptide receptor B, on chromosome 9p13.
Identifier: DOID:0080050
Synonyms: acromesomelic dwarfism Maroteux type; acromesomelic dysplasia 1; acromesomelic dysplasia 1, Maroteaux type; AMD1; AMDM; St. Helena dysplasia
Parent terms: is a autosomal recessive disease; is a spinal disease; is a acromesomelic dysplasia
